postsynaptic neurotransmitter receptor cycle
Canis lupus familiaris, Gene Ontology annotations

The process during which neurotransmitter receptors in the postsynaptic specialization membrane are recycled via the endosome. This cycle includes release from anchoring (trapping), diffusion in the synaptic membrane to the postsynaptic endocytic region, endocytosis, transport to the endosome, recycling in the endosome, transport back the synaptic membrane and subsequent trapping in the postsynaptic specialization membrane.

Identifier: GO:0099630
Parent terms: is a establishment of localization in cell; is a neurotransmitter receptor cycle
Aspect: biological process
Evidence codes: IBA biological aspect of ancestor

Genes annotated directly (2):
- NSG1 (neuronal vesicle trafficking associated 1): involved in, IBA
- NSG2 (neuronal vesicle trafficking associated 2): involved in, IBA
